# peroxisome biogenesis disorder 12A

Organism: Homo sapiens
Source: Rat Genome Database disease ontology annotations
Evidence codes: IAGP association of genotype and phenotype

A Zellweger syndrome that has material basis in homozygous mutation in the PEX19 gene on chromosome 1q23.

Genes annotated directly (1):
- PEX19 (peroxisomal biogenesis factor 19): IAGP from ClinVar; IAGP from OMIM; IAGP from ClinVar PMID:10051604; 4 more

Identifier: DOID:0080486
Synonyms: PBD12A; peroxisome biogenesis disorder 12A (Zellweger)
Parent terms: is a peroxisomal biogenesis disorder; is a Zellweger syndrome
